Gene list: TG(20:2n6/22:2(13Z,16Z)/18:3(9Z,12Z,15Z))
Species: Homo sapiens
Database: Harmonizome dataset HMDB Metabolites of Enzymes
Link: http://www.hmdb.ca/metabolites/HMDB53530
Set type: metabolite
Association: protein-metabolite associations by manual literature curation
Measurement: association by literature curation

Genes (34):
- APOA1 (apolipoprotein A1)
- APOA4 (apolipoprotein A4)
- APOA5 (apolipoprotein A5)
- APOB (apolipoprotein B)
- APOC3 (apolipoprotein C3)
- APOE (apolipoprotein E)
- CD36 (CD36 molecule (CD36 blood group))
- CEL (carboxyl ester lipase)
- CES1 (carboxylesterase 1)
- CETP (cholesteryl ester transfer protein)
- CPT1A (carnitine palmitoyltransferase 1A)
- CPT1B (carnitine palmitoyltransferase 1B)
- CPT2 (carnitine palmitoyltransferase 2)
- DGAT1 (diacylglycerol O-acyltransferase 1)
- DGAT2 (diacylglycerol O-acyltransferase 2)
- LIPA (lipase A, lysosomal acid type)
- LIPC (lipase C, hepatic type)
- LIPE (lipase E, hormone sensitive type)
- LIPF (lipase F, gastric type)
- LIPG (lipase G, endothelial type)
- LPL (lipoprotein lipase)
- MGLL (monoglyceride lipase)
- MOGAT1 (monoacylglycerol O-acyltransferase 1)
- MOGAT2 (monoacylglycerol O-acyltransferase 2)
- MOGAT3 (monoacylglycerol O-acyltransferase 3)
- MTTP (microsomal triglyceride transfer protein)
- P4HB (prolyl 4-hydroxylase subunit beta)
- PLB1 (phospholipase B1)
- PNLIP (pancreatic lipase)
- PNLIPRP1 (pancreatic lipase related protein 1)
- PNLIPRP2 (pancreatic lipase related protein 2 (gene/pseudogene))
- PNPLA3 (patatin like domain 3, 1-acylglycerol-3-phosphate O-acyltransferase)
- PNPLA4 (patatin like domain 4, phospholipase and triacylglycerol lipase)
- SLC27A1 (solute carrier family 27 member 1)
